Organism: Danio rerio
Source: Alliance of Genome Resources disease annotations
Evidence codes: IEA electronic annotation

Associated genes (1):
- mecp2 (methyl CpG binding protein 2): implicated via orthology, IEA based on MECP2 (Hsa)

Disease: severe congenital encephalopathy due to MECP2 mutation
A brain disease characterized by severe neonatal encephalopathy, developmental delay, and microcephaly that has material basis in hemizygous mutation in the MECP2 gene on chromosome Xq28.
Identifier: DOID:0111932
Synonyms: MECP2-related severe neonatal encephalopathy; neonatal severe encephalopathy; neonatal severe encephalopathy due to MECP2 mutation; neonatal severe encephalopathy due to MECP2 mutations; severe neonatal-onset encephalopathy with microcephaly
Parent terms: is a X-linked recessive disease; is a physical disorder; is a X-Linked Intellectual Developmental Disorders
